Organism: Mus musculus
Source: miEAA, miRTarBase mature

microRNAs (2):
mmu-miR-26a-5p, mmu-miR-3075-5p

microRNA set: Wdr92
